lens disease
Xenopus laevis, Alliance of Genome Resources disease annotations

An eye disease that affects the lens of the eye, which is the transparent disc that focuses light to the photosensors in the back of the eye.

Identifier: DOID:110
Synonyms: lens diseases
Parent terms: is a eye disease
Child terms with annotated genes: lens subluxation (5); cataract (150); Aphakia (2)
Evidence codes: IEA electronic annotation

Associated genes (2):
- foxe3.L (forkhead box E3 L homeolog): implicated via orthology, IEA based on FOXE3 (Hsa)
- foxe3.S (forkhead box E3 S homeolog): implicated via orthology, IEA based on FOXE3 (Hsa)

Further genes annotated to more specific terms (153):
agk.L, cat.2.S, ogg1.L, cryba4.L, bfsp2.S, ercc1.L, crybb3.L, hycc1.S, rab3gap1.S, cat.L, pitx3.L, gcnt2.2.L, sipa1l3.L, vim.S, bcor.S, pank4.S, rab18.S, clpb.L, wfs1.S, epha2.L, cryab.S, mthfr.L, cryaa.L, epha2.S, gstm1.S,
atm.L, aldh18a1.L, cryba1.2.L, hsf4.S, b2m.S, ctdp1.L, med27.S, arl2.L, rab3gap1.L, cryba1.2.S, lim2.S, xrcc1.L, srd5a3.L, nhs.L, cryba2.S, unc45b.S, slc16a12.S, mip.S, nhs.S, crybb3.S, wrn.L, fto.L, far1.S, fas.S, pax6.S,
mmp3.L, far1.L, lss.S, itm2b.L, gstp1.L, pax6.L, supt7l.S, gemin4.L, gsr.L, gls.L, tkfc.S, crybb1.L, p3h2.L, maf.L, abhd12.L, supt7l.L, tdrd7.L, wfs1.L, ercc2.L, crybb2.L, maf.S, nop10.L, cryba4.S, cat.3.S, gja3.L,
dnmbp.L, sirt1.S, rab3gap2.L, pank4.L, gja8.L, galk1.L, trpm3.L, agk.S, gls.S, sod1.L, abhd12.S, fbn1.L, sirt1.L, ctdp1.S, slc33a1.L, cryab.L, chmp4b.L, opa3.L, mthfr.S, gfer.L, b2m.L, pik3c2a.L, lim2.L, slc16a12.L, nop10.S,
fbn1.S, hspg2.L, xylt2.L, cryba1.L, gja8.S, gja3.S, adamtsl4.S, srd5a3.S, hycc1.L, bcor.L, xrcc1.S, cat.2.L, bfsp1.L, crybb1.S, nfe2l2.L, tbc1d20.L, pik3c2a.S, trpm3.S, jam3.S, fgf2.S, med27.L, hsf4.L, p3h2.S, galt.S, cryaa.S,
unc45b.L, sod1.S, tbc1d20.S, rab18.L, crybb2.S, akr1b1.L, pitx3.S, epg5.L, dkc1.L, gstt1.L, jam3.L, bfsp2.L, ints1.L, adamtsl4.L, akr1b1.S, gcnt2.2.S, nfe2l2.S, dnmbp.S, vim.L, fgf2.L, chmp4b.S, inpp5k.L, sipa1l3.S, cat.3.L, mip.L,
slc33a1.S, vim.2.L, opa3.S
